Gene list: semaphorin receptor complex
Species: Homo sapiens
Database: Harmonizome dataset GO Cellular Component Annotations 2015
Description: A stable binary complex of a neurophilin and a plexin, together forming a functional semaphorin receptor. (Gene Ontology, GO_0002116)
Link: http://amigo.geneontology.org/amigo/term/GO:0002116
Set type: cellular component

Genes (7):
PLXNA1, PLXNA4, NRP2, PLXNA2, NRP1, PLXNA3, PLXNB1
